Chloroflexus aurantiacus: curated Gene Ontology annotations
Source: UniProt-GOA
Evidence codes: IDA direct assay

(S)-citramalyl-CoA lyase activity (molecular function, GO:0047777)
- mcl (Malyl-CoA/beta-methylmalyl-CoA/citramalyl-CoA lyase): enables, IDA PMID:19955419

CoA-transferase activity (molecular function, GO:0008410)
- smtB (Succinyl-CoA--L-malate CoA-transferase beta subunit): enables, IDA PMID:16547052
- smtA (Succinyl-CoA--L-malate CoA-transferase alpha subunit): enables, IDA PMID:16547052

malyl-CoA lyase activity (molecular function, GO:0050083)
- mcl: enables, IDA PMID:12374834

metal ion binding (molecular function, GO:0046872)
- mcl: enables, IDA PMID:24206647

carbon fixation by 3-hydroxypropionate cycle (biological process, GO:0043427)
- smtB: involved in, IDA PMID:16547052
- mcl: involved in, IDA PMID:12374834
- smtA: involved in, IDA PMID:16547052
